GO term: cytoplasmic ribonucleoprotein granule
Species: Bos taurus
Database: Gene Ontology annotations
Description: A ribonucleoprotein granule located in the cytoplasm.
Identifier: GO:0036464
Parent terms: is a ribonucleoprotein granule; part of cytoplasm
Child terms with annotated genes: P-body (74); cytoplasmic stress granule (72); chromatoid body (10); P granule (18); neuronal ribonucleoprotein granule (3)
Aspect: cellular component
Evidence codes: IBA biological aspect of ancestor; IEA electronic annotation; ISS sequence or structural similarity

Genes annotated directly (10):
- AGO1 (argonaute RISC component 1): is active in, IBA
- AGO2 (argonaute RISC catalytic component 2): located in, IEA | is active in, IBA
- AGO3 (argonaute RISC catalytic component 3): is active in, IBA | located in, IEA
- DHX9 (DExH-box helicase 9): located in, IEA; ISS
- FXR1 (FMR1 autosomal homolog 1): is active in, IEA; ISS | located in, IEA
- MOV10 (Mov10 RNA helicase): located in, ISS; IEA
- SMN2 (survival of motor neuron 2, centromeric): located in, ISS
- ZC3H12A (zinc finger CCCH-type containing 12A): is active in, IBA | located in, IEA
- ZC3H12B (zinc finger CCCH-type containing 12B): is active in, IBA
- ZC3H12D (zinc finger CCCH-type containing 12D): is active in, IBA | located in, IEA

Genes annotated directly: located in, IEA (33):
- ROCK2 (Rho associated coiled-coil containing protein kinase 2)
- ZAR1L (zygote arrest 1 like)
- LSM14A (LSM14A mRNA processing body assembly factor)
- LSM14B (LSM family member 14B)
- CNOT7 (CCR4-NOT transcription complex subunit 7)
- TUBA1A (tubulin, alpha 1a)
- IQGAP1 (IQ motif containing GTPase activating protein 1)
- FXR2 (FMR1 autosomal homolog 2)
- DCP1A (decapping mRNA 1A)
- EDC3 (enhancer of mRNA decapping 3)
- EDC4 (enhancer of mRNA decapping 4)
- RPLP0 (ribosomal protein lateral stalk subunit P0)
- NUCLEOLIN (nucleolin multifunctional protein)
- RAC1 (Rac family small GTPase 1)
- TUT4 (terminal uridylyl transferase 4)
- UPF1 (UPF1 RNA helicase and ATPase)
- RBM20 (RNA binding motif protein 20)
- DDX6 (DEAD-box helicase 6)
- PSMC2 (proteasome 26S subunit, ATPase 2)
- EIF4ENIF1 (eukaryotic translation initiation factor 4E nuclear import factor 1)
- TOP1 (DNA topoisomerase I)
- CAPRIN1 (cell cycle associated protein 1)
- ASZ1 (ankyrin repeat, SAM and basic leucine zipper domain containing 1)
- TDRD7 (tudor domain containing 7)
- SMG5 (SMG5 nonsense mediated mRNA decay factor)
- ACTB (actin beta)
- INA (internexin neuronal intermediate filament protein alpha)
- PABPC1 (poly(A) binding protein cytoplasmic 1)
- CASC3 (CASC3 exon junction complex subunit)
- DCP2 (decapping mRNA 2)
- TUBB (tubulin beta class I)
- YTHDF2 (YTH N6-methyladenosine RNA binding protein F2)
- STAU1 (staufen double-stranded RNA binding protein 1)

Further genes annotated to more specific terms (128):
- G3BP2 (G3BP stress granule assembly factor 2)
- LOC107132243 (U6 snRNA-associated Sm-like protein LSm6)
- PABPC5 (poly(A) binding protein cytoplasmic 5)
- ELAVL1 (ELAV like RNA binding protein 1)
- DCP1B (decapping mRNA 1B)
- ANG (angiogenin, ribonuclease, RNase A family, 5)
- PSMA4 (proteasome 20S subunit alpha 4)
- PSMC3 (proteasome 26S subunit, ATPase 3)
- IGF2BP3 (insulin like growth factor 2 mRNA binding protein 3)
- SMG1 (SMG1 nonsense mediated mRNA decay associated PI3K related kinase)
- AGO4 (argonaute RISC component 4)
- KHSRP (KH-type splicing regulatory protein)
- USP5 (ubiquitin specific peptidase 5)
- LARP1 (La ribonucleoprotein 1, translational regulator)
- ZNFX1 (zinc finger NFX1-type containing 1)
- LOC107132556 (small nuclear ribonucleoprotein G-like)
- PTBP1 (polypyrimidine tract binding protein 1)
- YBX1 (Y-box binding protein 1)
- DDX4 (DEAD-box helicase 4)
- PKP1 (plakophilin 1)
- PATL1 (PAT1 homolog 1, processing body mRNA decay factor)
- APOBEC3H (apolipoprotein B mRNA editing enzyme catalytic subunit 3H)
- TDRD9 (tudor domain containing 9)
- PATL2 (PAT1 homolog 2)
- TRIM21 (tripartite motif containing 21)
- GTSF1 (gametocyte specific factor 1)
- TIAL1 (TIA1 cytotoxic granule associated RNA binding protein like 1)
- APOBEC3Z1 (apolipoprotein B mRNA editing enzyme, catalytic polypeptide-like 3A)
- LSM3 (LSM3 homolog, U6 small nuclear RNA and mRNA degradation associated)
- PRRC2A (proline rich coiled-coil 2A)
- EIF4A1 (eukaryotic translation initiation factor 4A1)
- SHFL (shiftless antiviral inhibitor of ribosomal frameshifting)
- LOC615258 (solute carrier family 25 (mitochondrial carrier; phosphate carrier), member 24-like)
- LARP4 (La ribonucleoprotein 4)
- TDRD5 (tudor domain containing 5)
- LIMD1 (LIM domain containing 1)
- EIF4G1 (eukaryotic translation initiation factor 4 gamma 1)
- YTHDF3 (YTH N6-methyladenosine RNA binding protein F3)
- LOC132343974 (protein lin-28 homolog A-like)
- TIA1 (TIA1 cytotoxic granule associated RNA binding protein)
- LOC101908069 (mapk-regulated corepressor-interacting protein 1-like)
- TDRD1 (tudor domain containing 1)
- VCP (valosin containing protein)
- NUFIP2 (nuclear FMR1 interacting protein 2)
- HECA (hdc homolog, cell cycle regulator)
- MAEL (maelstrom spermatogenic transposon silencer)
- ZFP36 (ZFP36 ring finger protein)
- GRB7 (growth factor receptor bound protein 7)
- A0A3Q1MRS1
- DDX1 (DEAD-box helicase 1)
- PNRC2 (proline rich nuclear receptor coactivator 2)
- DAZAP2 (DAZ associated protein 2)
- CNOT1 (CCR4-NOT transcription complex subunit 1)
- LSM4 (LSM4 homolog, U6 small nuclear RNA and mRNA degradation associated)
- RPTOR (regulatory associated protein of MTOR complex 1)
- MBNL1 (muscleblind like splicing regulator 1)
- WTIP (WT1 interacting protein)
- LSM1 (LSM1 homolog, mRNA degradation associated)
- A0A3Q1MGV5
- LARP4B (La ribonucleoprotein 4B)
- CNOT3 (CCR4-NOT transcription complex subunit 3)
- TNRC6A (trinucleotide repeat containing adaptor 6A)
- YTHDF1 (YTH N6-methyladenosine RNA binding protein F1)
- AICDA (activation induced cytidine deaminase)
- DCPS (decapping enzyme, scavenger)
- DHX36 (DEAH-box helicase 36)
- TDRD6 (tudor domain containing 6)
- IGF2BP1 (insulin like growth factor 2 mRNA binding protein 1)
- AJUBA (ajuba LIM protein)
- HIPK2 (homeodomain interacting protein kinase 2)
- PSMA2 (proteasome 20S subunit alpha 2)
- FAM184A (family with sequence similarity 184 member A)
- MCRIP2 (MAPK regulated corepressor interacting protein 2)
- CLOCK (clock circadian regulator)
- ARC (activity regulated cytoskeleton associated protein)
- PIWIL2 (piwi like RNA-mediated gene silencing 2)
- PUM1 (pumilio RNA binding family member 1)
- EIF2S1 (eukaryotic translation initiation factor 2 subunit alpha)
- NANOS2 (nanos C2HC-type zinc finger 2)
- TNRC6B (trinucleotide repeat containing adaptor 6B)
- STAU2 (staufen double-stranded RNA binding protein 2)
- PAN3 (poly(A) specific ribonuclease subunit PAN3)
- NBDY (negative regulator of P-body association)
- IGF2BP2 (insulin like growth factor 2 mRNA binding protein 2)
- RBM4 (RNA binding motif protein 4)
- MCRIP1 (MAPK regulated corepressor interacting protein 1)
- NOCT (nocturnin)
- KPNB1 (karyopherin subunit beta 1)
- RBPMS (RNA binding protein, mRNA processing factor)
- ZFAND1 (zinc finger AN1-type containing 1)
- RNF135 (ring finger protein 135)
- GARRE1 (granule associated Rac and RHOG effector 1)
- UHMK1 (U2AF homology motif kinase 1)
- CNOT9 (CCR4-NOT transcription complex subunit 9)
- MEX3A (mex-3 RNA binding family member A)
- PAN2 (poly(A) specific ribonuclease subunit PAN2)
- PIWIL3 (piwi like RNA-mediated gene silencing 3)
- G3BP1 (G3BP stress granule assembly factor 1)
- SNRPG (small nuclear ribonucleoprotein polypeptide G)
- EIF3B (eukaryotic translation initiation factor 3 subunit B)
- FMR1 (Fragile X messenger ribonucleoprotein 1)
- CSDE1 (cold shock domain containing E1)
- ROCK1 (Rho associated coiled-coil containing protein kinase 1)
- PUM2 (pumilio RNA binding family member 2)
- TDRKH (tudor and KH domain containing)
- DDX19A (DEAD-box helicase 19A)
- BTBD2 (BTB domain containing 2)
- DIS3L2 (DIS3 like 3'-5' exoribonuclease 2)
- PABPC4L (poly(A) binding protein cytoplasmic 4 like)
- RC3H1 (ring finger and CCCH-type domains 1)
- DDX25 (DEAD-box helicase 25)
- EIF4E (eukaryotic translation initiation factor 4E)
- RC3H2 (ring finger and CCCH-type domains 2)
- BTBD1 (BTB domain containing 1)
- TRIM71 (tripartite motif containing 71)
- CARHSP1 (calcium regulated heat stable protein 1)
- PIWIL1 (piwi like RNA-mediated gene silencing 1)
- LIN28A (lin-28 RNA binding posttranscriptional regulator A)
- PSMA6 (proteasome 20S subunit alpha 6)
- ENDOV (endonuclease V)
- SAMD4B (sterile alpha motif domain containing 4B)
- OGFOD1 (2-oxoglutarate and iron dependent oxygenase domain containing 1)
- HABP4 (hyaluronan binding protein 4)
- A0ABI0P7K4
- HAX1 (HCLS1 associated protein X-1)
- EIF4E2 (eukaryotic translation initiation factor 4E family member 2)
- HELZ (helicase with zinc finger)
- SSB (small RNA binding exonuclease protection factor La)
